# galactosemia 4

Organism: Drosophila melanogaster
Source: Alliance of Genome Resources disease annotations
Evidence codes: IEA electronic annotation

A galactosemia characterized by persistent congenital galactosemia due to deficiency of the enzyme galactose mutarotase that has material basis in homozygous or compound heterozygous mutation in the GALM gene on chromosome 2p22.

Associated genes (5):
- CG10467 (uncharacterized protein): implicated via orthology, IEA based on GALM (Hsa)
- CG10996 (uncharacterized protein): implicated via orthology, IEA based on GALM (Hsa)
- CG32444 (uncharacterized protein): implicated via orthology, IEA based on GALM (Hsa)
- CG32445 (uncharacterized protein): implicated via orthology, IEA based on GALM (Hsa)
- CG4988 (uncharacterized protein): implicated via orthology, IEA based on GALM (Hsa)

Identifier: DOID:0060969
Synonyms: GALAC4; galactosemia IV; galactosemia type 4; galactose mutarotase deficiency; GALM deficiency; GALM-RELATED CONDITION
Parent terms: is a galactosemia
